Phenotype: surface glial cell
Species: Drosophila melanogaster
Database: FlyBase phenotype annotations (phenotypic class, or the anatomical structure affected)
Description: Any glial cell that is part of (either layer of) the perineurium, which surrounds the entire nervous system (Kremer et al., 2017).
Identifier: FBbt:00005152
Synonyms: glial cell of the perineurium
Parent terms: is a glial cell; part of perineurium
Child terms with annotated genes: CNS surface glial cell (18); subperineurial glial cell (18); perineurial glial cell (1); larval surface glial cell (9); adult surface glial cell (8)

Genes whose perturbation gives this phenotype (3):
- N (Notch): N<l1N-ts1> PMID:8755476
- numb (numb): numb<1> PMID:8755477
- spin (spinster): spin<10403> (third instar larval stage) PMID:21562262

Further genes annotated to more specific terms (27):
- mir-285 (mir-285 stem loop)
- poe (purity of essence)
- loco (locomotion defects)
- Pka-C1 (Protein kinase, cAMP-dependent, catalytic subunit 1)
- gcm (glial cells missing)
- Ubx (Ultrabithorax)
- fzr (fizzy-related)
- how (held out wings)
- eya (eyes absent)
- hkb (huckebein)
- ey (eyeless)
- gish (gilgamesh)
- mam (mastermind)
- hh (hedgehog)
- so (sine oculis)
- Fak (Focal adhesion kinase)
- nej (nejire)
- aurA (aurora A)
- bnl (branchless)
- abd-A (abdominal A)
- Ntan1 (N-terminal amidohydrolase 1)
- amn (amnesiac)
- Nf1 (Neurofibromin 1)
- Ubqn (Ubiquilin)
- egh (egghead)
- cold (coiled)
- tgo (tango)
